Set: TIA1
Species: Homo sapiens
Database: Harmonizome dataset Pathway Commons Protein-Protein Interactions
Description: TIA1 cytotoxic granule-associated RNA binding protein. The product encoded by this gene is a member of a RNA-binding protein family and possesses nucleolytic activity against cytotoxic lymphocyte (CTL) target cells. It has been suggested that this protein may be involved in the induction of apoptosis as it preferentially recognizes poly(A) homopolymers and induces DNA fragmentation in CTL targets. The major granule-associated species is a 15-kDa protein that is thought to be derived from the carboxyl terminus of the 40-kDa product by proteolytic processing. Alternative splicing resulting in different isoforms of this gene product has been described in the literature. [provided by RefSeq, Jul 2008] (NCBI Entrez Gene Database, 7072)
Link: http://www.ncbi.nlm.nih.gov/gene/7072
Set type: interacting protein
Association: protein-protein associations from low-throughput or high-throughput protein-protein interaction data
Measurement: association by data aggregation

Genes (1444):
A1CF, AAK1, AAMP, AARS1, ABCE1, ABCF1, ABL1, ABT1, ACACA, ACADM, ACAT1, ACLY, ACO2, ACOX1, ACSM3, ACTA2, ACTB, ACTBL2, ACTN1, ACTN4, ACTR1A, ACTR2, ACTR3, ADD1, ADD3,
AFDN, AGFG1, AGL, AGO1, AGO2, AGO3, AHCY, AHNAK, AHSA1, AIFM1, AIMP1, AIMP2, AK2, ALB, ALDH18A1, ALDH1B1, ALDH2, ALDH3A2, ALDH9A1, ALDOA, ALDOC, ALKBH2, ALYREF, AMPD1, ANAPC1,
ANAPC10, ANK2, ANKFY1, ANKHD1, ANKRD30B, ANP32B, ANXA1, ANXA2, ANXA4, ANXA7, AP2A1, AP2B1, AP2M1, AP2S1, AP3B1, API5, APOBEC3B, APOE, APRT, APTX, ARCN1, ARF1, ARF5, ARG1, ARHGEF2,
ARID3A, ARID3B, ARL1, ARL2, ARL8B, ARPC3, ARPC4, ASCC2, ASCC3, ASF1A, ASF1B, ASH2L, ASNS, ASPH, ATF2, ATG16L1, ATG3, ATG4A, ATG4B, ATG7, ATIC, ATP1A1, ATP1A2, ATP5F1A, ATP5F1B,
ATP5F1C, ATP5MG, ATP5PO, ATP6V1G2, AUH, AZGP1, BACH1, BAG4, BANF1, BCAS2, BCKDHA, BCL2L2-PABPN1, BCL7C, BCLAF1, BEND5, BET1, BLVRB, BMI1, BOLA2, BPIFC, BRIX1, BUB3, BUD23, BUD31, BYSL,
C18orf32, C19orf53, C1orf35, C1QBP, C8orf33, CACYBP, CAD, CALML5, CALR, CAMSAP3, CAND1, CANX, CAPRIN1, CAPZA1, CAPZB, CARM1, CAT, CBR3, CBS, CCAR1, CCDC59, CCT2, CCT3, CCT4, CCT5,
CCT6A, CCT7, CCT8, CDC23, CDC42, CDC5L, CDH1, CDK2, CDK4, CDSN, CDYL, CELF1, CELF2, CEP55, CFL1, CHAF1A, CHCHD1, CHD4, CHTOP, CIRBP, CIZ1, CKAP4, CKAP5, CKB, CLASP1,
CLIC1, CLINT1, CLTC, CLTCL1, CMAS, CNBP, CNN3, CNOT1, CNOT12, CNP, COA5, COA6, COASY, COBLL1, COL1A1, COPA, COPB1, COPS5, CORO1C, COX5B, COXFA4, CPAP, CPSF1, CPSF2, CPSF3,
CPSF6, CPSF7, CRKL, CRYZ, CSDE1, CSE1L, CSNK1A1, CSNK2A1, CSNK2A2, CSTA, CSTB, CSTF1, CSTF2, CSTF3, CTNND1, CTPS1, CTSA, CTSD, CTSH, CUL1, CUL2, CUL3, CUL4A, CUL5, CUL9,
CWF19L1, CYCS, CYP2C8, CYP4Z2P, DAP3, DARS1, DAZAP1, DBN1, DBR1, DCD, DCP1A, DCUN1D1, DDB1, DDB2, DDOST, DDX1, DDX17, DDX18, DDX20, DDX21, DDX24, DDX27, DDX39B, DDX3X, DDX3Y,
DDX41, DDX42, DDX47, DDX5, DDX54, DDX55, DDX6, DECR1, DENND3, DES, DGAT2L7P, DHRS2, DHRS7, DHX15, DHX16, DHX30, DHX36, DHX37, DHX38, DHX57, DHX8, DHX9, DIMT1, DIS3, DIS3L2,
DKC1, DLAT, DLD, DLST, DNAAF4, DNAH1, DNAJA1, DNAJA2, DNAJB1, DNAJC10, DNAJC7, DNAJC9, DNMT1, DOCK7, DOK1, DOK7, DPF2, DPY30, DRG1, DSC2, DSG1, DSG4, DSP, DTYMK, DUS3L,
DUT, DYNC1H1, DYNC1LI1, DYNLL2, EBNA1BP2, ECH1, EDC4, EEF1A1, EEF1A2, EEF1B2, EEF1D, EEF1E1, EEF1G, EEF2, EFTUD2, EHHADH, EHMT2, EIF2AK2, EIF2S1, EIF2S2, EIF2S3, EIF3A, EIF3B, EIF3C, EIF3D,
EIF3E, EIF3F, EIF3G, EIF3H, EIF3I, EIF3K, EIF3L, EIF3M, EIF4A1, EIF4A3, EIF4B, EIF4G1, EIF4H, EIF5A, EIF5A2, EIF6, ELAVL1, EMD, EMG1, EML4, ENO1, ENO2, EPB41, EPB41L2, EPB41L5,
EPDR1, EPN1, EPPK1, EPRS1, EPS15, EPS15L1, ERH, ERI1, ERLIN1, ESD, ESF1, ESS2, EWSR1, EXOSC1, EXOSC10, EXOSC2, EXOSC3, EXOSC4, EXOSC6, EXOSC7, EXOSC9, EZR, F7, F8, FAM91A1,
FAS, FASN, FASTK, FASTKD2, FAU, FBL, FEN1, FERMT3, FGFBP1, FHOD1, FIP1L1, FIS1, FKBP4, FLCN, FLG, FLG2, FLNA, FLNB, FLNC, FLOT1, FLYWCH1, FMNL1, FMR1, FN1, FNIP1,
FOXK1, FOXK2, FSCN1, FTO, FTSJ3, FUBP1, FUBP3, FUS, FXR1, FYCO1, G3BP1, G3BP2, GABARAP, GABARAPL1, GABARAPL2, GALK1, GANAB, GAPDH, GAR1, GARS1, GART, GATAD2A, GCN1, GEMIN2, GEMIN5,
GFAP, GGH, GIPC1, GLA, GLO1, GLRX3, GM2A, GMDS, GMPPA, GMPS, GNAI3, GNB1L, GNL3, GNL3L, GOLGA7, GP1BB, GPC4, GPC6, GPI, GPKOW, GRB2, GRB7, GRSF1, GRWD1, GSN,
GSTP1, GTF2B, GTF2E1, GTF2E2, GTF2I, GTF3C3, GTPBP1, GTPBP4, GTSE1, GUCY2F, GUF1, GYG1, GYS1, H1-0, H1-1, H1-10, H1-2, H1-3, H1-4, H1-5, H2AC4, H2AZ2, H2BC13, H2BC21, H3-3A,
H4C6, HABP4, HACD3, HADHA, HADHB, HARS1, HARS2, HAT1, HBZ, HDLBP, HEATR1, HERC2, HEXIM1, HEXIM2, HEY1, HIKESHI, HIP1, HK2, HKDC1, HLA-B, HMGA1, HMGA2, HMGB1, HMGB2, HMGB3,
HMMR, HNF4A, HNRNPA0, HNRNPA1, HNRNPA2B1, HNRNPA3, HNRNPAB, HNRNPC, HNRNPCL1, HNRNPD, HNRNPDL, HNRNPF, HNRNPH1, HNRNPH2, HNRNPH3, HNRNPK, HNRNPL, HNRNPLL, HNRNPM, HNRNPR, HNRNPU, HNRNPUL1, HNRNPUL2, HOXA9, HOXB9,
HOXC8, HOXC9, HP1BP3, HPRT1, HSD17B10, HSD17B4, HSDL2, HSP90AA1, HSP90AA2P, HSP90AB1, HSP90AB2P, HSP90B1, HSPA1B, HSPA1L, HSPA4, HSPA4L, HSPA5, HSPA6, HSPA7, HSPA8, HSPA9, HSPB1, HSPD1, HSPE1, HSPH1,
HUWE1, HYOU1, IARS1, IER3IP1, IGF2BP1, IGF2BP2, IGF2BP3, IGF2R, IGHG2, IGHM, IGKV1-5, IK, ILF2, ILF3, IMMT, IMP3, IMPDH2, IPO5, IPO7, IQCB1, IQGAP1, IQGAP2, IQSEC1, IRGQ, IRS4,
ISY1, ITGA4, ITGA5, ITGB1, ITSN2, JUP, KARS1, KBTBD6, KCNAB1, KCNAB2, KCNH2, KEAP1, KHDRBS1, KHSRP, KIDINS220, KIF2A, KIFC1, KLF16, KLHL12, KPNA2, KPNB1, KRT1, KRT10, KRT13, KRT14,
KRT16, KRT17, KRT18, KRT2, KRT24, KRT27, KRT3, KRT31, KRT33B, KRT35, KRT4, KRT5, KRT6A, KRT6B, KRT6C, KRT71, KRT75, KRT76, KRT77, KRT78, KRT80, KRT82, KRT85, KRT9, KYAT3,
LAD1, LANCL1, LARP1, LARP4B, LARS1, LDHA, LDHB, LENG1, LETM2, LGALS1, LGALS3BP, LGALS7B, LGMN, LIG3, LIN28B, LIN7A, LLGL1, LMNA, LMNB1, LONP1, LRPPRC, LRRC15, LRRC47, LRRC59, LSM1,
LSM12, LSM14A, LSM14B, LSM2, LSM3, LSM4, LSM6, LSM7, LTV1, LUC7L, LUC7L2, LUC7L3, LYAR, LYPLA1, LYPLA2, LYZ, MACF1, MACROD1, MAP1A, MAP1B, MAP1LC3A, MAP1LC3B, MAP1S, MAP4, MAP4K4,
MAP7D1, MAP7D2, MAPK1, MAPKAP1, MAPRE1, MARCKS, MARCKSL1, MARK2, MARK3, MARS1, MAT2A, MATR3, MAZ, MCCC2, MCM2, MCM3, MCM4, MCM5, MCM6, MDH2, MDN1, MED30, MED8, METTL1, METTL17,
MGME1, MICU1, MIF, MKI67, MLST8, MMP2, MOGS, MORF4L2, MOV10, MPG, MPHOSPH10, MPO, MPP2, MRM1, MRPL43, MRPS11, MRPS12, MRPS14, MRPS2, MRPS22, MRPS23, MRPS9, MRTO4, MSANTD4, MSH2,
MSH3, MSH6, MSI2, MSN, MSX1, MTAP, MTDH, MTHFD1, MTHFD1L, MTOR, MTPN, MTREX, MYBBP1A, MYCBP2, MYH10, MYH9, MYL12A, MYL4, MYL6, MYO18A, MYO1B, MZT2B, NAA15, NAA38, NACA,
NAP1L1, NAP1L4, NAPA, NARS1, NARS2, NAT10, NBR1, NCBP1, NCOA5, NCOA7, NCOR1, NDUFS1, NDUFS3, NEDD4, NEDD8, NEFM, NEK1, NEK9, NELFB, NFATC2IP, NFKB1, NIF3L1, NIP7, NIPSNAP1, NIPSNAP2,
NKRF, NME1, NME2, NME4, NMT1, NOA1, NOB1, NOC3L, NOC4L, NOLC1, NOM1, NONO, NOP16, NOP2, NOP56, NOP9, NPLOC4, NPM1, NRF1, NSMAF, NSUN2, NUCLEOLIN, NUDC, NUDT1, NUDT16,
NUDT16L1, NUDT21, NUP155, NUP188, NUP205, NUP210, NUP214, NUP50, NUP88, NXF1, OAT, P4HB, PABPC1, PABPC4, PABPN1, PACS1, PAFAH1B3, PAICS, PAIP2, PARP1, PARP2, PATL1, PATZ1, PBXIP1, PCBD1,
PCBP1, PCBP2, PCM1, PCMT1, PCNA, PDCD10, PDCD6, PDCD6IP, PDCD7, PDF, PDHA1, PDHB, PDIA3, PDIA6, PDXK, PEBP1, PECR, PEF1, PEG10, PEG3, PES1, PFDN2, PFKL, PFN1, PFN2,
PGAM2, PGAM5, PGD, PGK1, PHB1, PHB2, PHF3, PHF5A, PHGDH, PI4KA, PICALM, PIP, PIP4K2A, PKM, PKP1, PLEC, PLK1, PLOD1, PLOD3, PLRG1, PLS3, PMVK, PNKP, PNN, PNO1,
PNP, POF1B, POFUT2, POLB, POLD1, POLD2, POLD3, POLDIP3, POLG, POLG2, POLR1A, POLR1C, POLR2A, POLR2C, POLR2E, POLR2H, POLR3A, POLR3B, POLR3C, POLR3D, POLR3E, POLR3F, POLRMT, POP1, POP4,
POP5, PPA1, PPIA, PPID, PPIH, PPIL1, PPP1CA, PPP1CB, PPP1CC, PPP2CA, PPP2R1A, PPP2R2B, PPP3CB, PPT1, PRC1, PRDX1, PRDX2, PRDX3, PRDX4, PRDX6, PRH2, PRKAA1, PRKAG1, PRKAR2A, PRKCI,
PRKCZ, PRKDC, PRMT1, PRMT5, PRP4K, PRPF19, PRPF31, PRPF38B, PRPF39, PRPF6, PRPF8, PRPH, PRR5, PRRC2A, PRRC2C, PSIP1, PSMA3, PSMA4, PSMA5, PSMA6, PSMA7, PSMB1, PSMB2, PSMB5, PSMB6,
PSMC3, PSMC4, PSMC5, PSMC6, PSMD11, PSMD12, PSMD13, PSMD2, PSMD3, PSMD9, PSME3, PSPC1, PTBP1, PTBP3, PTGES3, PTPN11, PUF60, PURA, PUS1, PUS7, PWP1, PYGL, QARS, QKI, QPCT,
RAB10, RAB11FIP5, RAB15, RAB1A, RAB23, RAB33B, RAB35, RAB39A, RAB3GAP2, RAB5C, RAB7A, RAB8B, RABAC1, RAC1, RAC3, RAE1, RALY, RAMAC, RAN, RANBP1, RANBP2, RANBP6, RAP1B, RAP2B, RARS1,
RASAL3, RASSF1, RASSF5, RBBP4, RBBP6, RBFOX2, RBM10, RBM12, RBM12B, RBM14, RBM15, RBM15B, RBM17, RBM19, RBM22, RBM27, RBM28, RBM3, RBM34, RBM39, RBM4, RBM42, RBM4B, RBMX, RBMXL2,
RC3H2, RCBTB1, RCC1, RCC2, RCN2, RDX, RECQL, RER1, RFC1, RFC2, RFC3, RFC4, RFC5, RICTOR, RNASEH1, RNMT, RNPC3, RNPS1, RO60, RPA1, RPA2, RPA3, RPF2, RPL10, RPL10A,
RPL10L, RPL11, RPL12, RPL13, RPL13A, RPL14, RPL15, RPL17, RPL18, RPL18A, RPL19, RPL21, RPL22, RPL23, RPL23A, RPL24, RPL26, RPL26L1, RPL27, RPL27A, RPL28, RPL3, RPL30, RPL31, RPL32,
RPL34, RPL35, RPL35A, RPL36, RPL36A, RPL37, RPL37A, RPL38, RPL4, RPL5, RPL6, RPL7, RPL7A, RPL7L1, RPL8, RPLP0, RPLP1, RPLP2, RPN1, RPP30, RPP38, RPRD1A, RPS10, RPS11, RPS12,
RPS13, RPS14, RPS15, RPS15A, RPS16, RPS17, RPS18, RPS19, RPS19BP1, RPS2, RPS20, RPS21, RPS23, RPS24, RPS25, RPS26, RPS27, RPS28, RPS29, RPS3, RPS3A, RPS4X, RPS4Y1, RPS4Y2, RPS5,
RPS6, RPS7, RPS8, RPS9, RPSA, RPTN, RRP1, RRP12, RRS1, RSL1D1, RTCA, RTCB, RTRAF, RUVBL1, RUVBL2, RXRB, S100A11, S100A16, S100A7, S100A8, S100A9, SACK1D, SAFB, SAFB2, SAMHD1,
SAR1B, SARS1, SART1, SART3, SCAF11, SCAP, SCRIB, SDAD1, SDHA, SDHB, SEC16A, SEC23A, SEC23B, SEC24A, SEC24B, SEC24C, SEC31A, SEC61A1, SEC61B, SEPTIN7, SEPTIN9, SERBP1, SERPINB13, SERPINB2, SERPINB3,
SERPINB4, SERPINE1, SERPINH1, SET, SF1, SF3A1, SF3A3, SF3B1, SF3B2, SF3B3, SF3B4, SF3B5, SFN, SFPQ, SGPL1, SHMT1, SHMT2, SKA3, SLC16A1, SLC25A13, SLC25A3, SLC25A5, SLC25A6, SLC2A1, SLIRP,
SLK, SMARCA4, SMARCA5, SMARCAL1, SMARCB1, SMARCC1, SMARCC2, SMC1A, SMCHD1, SMU1, SMURF2, SNAP29, SND1, SNRNP200, SNRNP27, SNRNP35, SNRNP70, SNRPA, SNRPA1, SNRPB, SNRPB2, SNRPC, SNRPD1, SNRPD2, SNRPD3,
SNRPE, SNRPF, SNRPG, SNU13, SNX3, SOX15, SOX2, SPATS2L, SPTAN1, SPTBN1, SQSTM1, SREK1, SRI, SRM, SRP14, SRP19, SRP9, SRPX, SRRM2, SRRT, SRSF1, SRSF10, SRSF11, SRSF2, SRSF3,
SRSF4, SRSF5, SRSF6, SRSF7, SRSF9, SSB, SSBP1, SSR4, SSRP1, STAT5B, STAU1, STBD1, STIP1, STK3, STK4, STOM, STON2, STRAP, STRBP, SUB1, SUPT16H, SUPT5H, SYNCRIP, SYNE1, TAF15,
TAGLN2, TARDBP, TARS2, TBC1D15, TBC1D2B, TBL2, TCP1, TECR, TEFM, TENM3, TERF2, TEX10, TF, TFAM, TFB2M, TFCP2, TFG, TFPI, TFRC, TGM1, TGM3, THAP11, THOC2, THOC6, THRAP3,
THUMPD1, TIAL1, TIMM44, TIMM50, TJP1, TJP2, TLN1, TMC1, TMED10, TMEM160, TMEM214, TMPO, TNPO1, TNPO2, TNRC6B, TNRC6C, TOB1, TOP1, TOP2A, TOPBP1, TOX4, TP53, TPI1, TPR, TRA2A,
TRA2B, TRAP1, TRIM21, TRIM25, TRIM28, TRIM33, TRIM41, TRIM45, TRIP11, TRMT112, TRMT2A, TRMT6, TRMT61A, TSLIG2, TSLIG3A, TSLIG3B, TSN, TSR1, TSR2, TTBK2, TTLL12, TTN, TUBA1A, TUBA1C, TUBA3C,
TUBA4A, TUBB, TUBB1, TUBB2A, TUBB4B, TUBB6, TUFM, TUT4, TXN, TYMS, U2AF1, U2AF2, U2SURP, UBA5, UBA52, UBAP2L, UBC, UBE2L3, UBE2NL, UBL5, UBR4, UHRF1, UNC80, UPF1, UPF2,
USP10, USP39, USP7, UTP18, VAMP8, VAPA, VASP, VAT1, VCAM1, VCL, VDAC1, VDAC2, VIM, VPS35, VSIG8, VTN, WBP2, WDFY3, WDR11, WDR36, WDR41, WDR45B, WDR48, WDR5, WDR6,
WDR62, WDR77, WIZ, XAB2, XPNPEP3, XPO1, XPO5, XRCC1, XRCC5, XRCC6, XRN2, YAE1, YARS1, YBX1, YBX3, YES1, YIPF1, YKT6, YLPM1, YTHDC2, YTHDF1, YTHDF2, YWHAB, YWHAE, YWHAG,
YWHAQ, YWHAZ, ZC2HC1A, ZC3H15, ZC3H4, ZC3HAV1, ZC3HAV1L, ZCCHC8, ZFP91, ZMAT5, ZNF207, ZNF24, ZNF326, ZNF510, ZNF638, ZNF768, ZNF787, ZRANB2, ZYX
